Organism: Homo sapiens
Source: Enrichr library PFOCR Pathways 2023
Set type: genes read from a pathway figure of a published paper
Resource: https://pfocr.wikipathways.org/

Genes (40):
- CD44 (CD44 molecule (IN blood group))
- RAC2 (Rac family small GTPase 2)
- CRK (CRK proto-oncogene, adaptor protein)
- JAM3 (junctional adhesion molecule 3)
- TEC (tec protein tyrosine kinase)
- PIK3CD (phosphatidylinositol-4,5-bisphosphate 3-kinase catalytic subunit delta)
- PXN (paxillin)
- MMP13 (matrix metallopeptidase 13)
- MGAM (maltase-glucoamylase)
- ITGB2 (integrin subunit beta 2)
- VCL (vinculin)
- UNK (unk zinc finger)
- ITGA4 (integrin subunit alpha 4)
- NCF1 (neutrophil cytosolic factor 1)
- ITGAL (integrin subunit alpha L)
- PRKCB (protein kinase C beta)
- MMP2 (matrix metallopeptidase 2)
- VASP (vasodilator stimulated phosphoprotein)
- CTNNB1 (catenin beta 1)
- NCF4 (neutrophil cytosolic factor 4)
- NCF2 (neutrophil cytosolic factor 2)
- JAM2 (junctional adhesion molecule 2)
- CLDN11 (claudin 11)
- MMP7 (matrix metallopeptidase 7)
- ACTB (actin beta)
- MVP (major vault protein)
- CD99 (CD99 molecule (Xg blood group))
- PRKCE (protein kinase C epsilon)
- BTK (Bruton tyrosine kinase)
- FER (FER tyrosine kinase)
- MMP9 (matrix metallopeptidase 9)
- ITK (IL2 inducible T cell kinase)
- NOX1 (NADPH oxidase 1)
- CXCR4 (C-X-C motif chemokine receptor 4)
- TECR (trans-2,3-enoyl-CoA reductase)
- TXK (TXK tyrosine kinase)
- RASGRP1 (RAS guanyl releasing protein 1)
- MMP16 (matrix metallopeptidase 16)
- MMP11 (matrix metallopeptidase 11)
- CTNND1 (catenin delta 1)

Set: PMC5424241 F5
Study: PMC5424241
